GO term: adenylate cyclase activity
Species: Caenorhabditis elegans
Database: Gene Ontology annotations
Description: Catalysis of the reaction: ATP = 3',5'-cyclic AMP + diphosphate.
Identifier: GO:0004016
Synonyms: adenylyl cyclase activity
Parent terms: is a cyclase activity; is a phosphorus-oxygen lyase activity
Child terms with annotated genes: calcium- and calmodulin-responsive adenylate cyclase activity (1)
Aspect: molecular function
Evidence codes: IBA biological aspect of ancestor; IEA electronic annotation; ISS sequence or structural similarity

Genes annotated directly (5):
- acy-4 (adenylate cyclase): enables, IEA; IBA; ISS PMID:16624912
- exc-12 (Protein PNS1): enables, IBA
- acy-2 (adenylate cyclase): enables, IEA; IBA; ISS PMID:9526004
- acy-1 (adenylate cyclase): enables, IEA; IBA; ISS PMID:9526004
- acy-3 (adenylate cyclase): enables, IEA; IBA
